Organism: Rattus norvegicus
Source: Reactome, Enrichment Map gene sets
Note: members projected from human orthologs

Genes (14):
Adcy1 Adcy2 Adcy3 Adcy4 Adcy5 Adcy6 Adcy7 Adcy8 Adcy9 Gnai1 Gnai2 Gnai3 Gnal Gnat3

Pathway: Adenylate cyclase inhibitory pathway
Identifier: 10184667
